Set: PMC4531812-13058 2015 618 MOESM11 ESM.xlsx-Metabric Sparse KM 21-AR AR
Species: Homo sapiens
Database: Enrichr library Rummagene transcription factors
Study: PMC4531812
Set type: gene sets mined from supplementary tables of open-access papers
Resource: https://rummagene.com/

Genes (20):
ABCA6, BCL11A, DNALI1, EGFR, ESR1, FOXC1, GPRASP1, HORMAD1, HTR2B, IGF1, KCNK5, LEMD1, OGN, PRR15, PSAT1, PTCHD1, RUNX1T1, SIDT1, TBC1D9, TFF3
